Gene set: Osteopetrosis
Species: Homo sapiens
Database: Enrichr library DisGeNET
Set type: genes associated with a disease
Resource: https://www.disgenet.org

Genes (63):
- ANKH (ANKH inorganic pyrophosphate transport regulator)
- GAB2 (GRB2 associated binding protein 2)
- CSF1 (colony stimulating factor 1)
- SLC4A2 (solute carrier family 4 member 2)
- AMER1 (APC membrane recruitment protein 1)
- BTF3P11 (basic transcription factor 3 pseudogene 11)
- SRC (SRC proto-oncogene, non-receptor tyrosine kinase)
- DMD (dystrophin)
- DEGS1 (delta 4-desaturase, sphingolipid 1)
- TNFRSF11B (TNF receptor superfamily member 11b)
- SNX10 (sorting nexin 10)
- MITF (melanocyte inducing transcription factor)
- HCAR1 (hydroxycarboxylic acid receptor 1)
- MAGEC3 (MAGE family member C3)
- ASCC1 (activating signal cointegrator 1 complex subunit 1)
- CLCN1 (chloride voltage-gated channel 1)
- CLCN7 (Cl-/H+ antiporter 7)
- FKBP4 (FKBP prolyl isomerase 4)
- MIR320A (microRNA 320a)
- OSTM1 (osteoclastogenesis associated transmembrane protein 1)
- TCIRG1 (T cell immune regulator 1, ATPase H+ transporting V0 subunit a3)
- PSIP1 (PC4 and SRSF1 interacting protein 1)
- ACP5 (acid phosphatase 5, tartrate resistant)
- NFKB1 (nuclear factor kappa B subunit 1)
- TYROBP (transmembrane immune signaling adaptor TYROBP)
- ATP12A (ATPase H+/K+ transporting non-gastric alpha2 subunit)
- GJA1 (gap junction protein alpha 1)
- MRGPRF (MAS related GPR family member F)
- MAGEE1 (MAGE family member E1)
- IKBKG (inhibitor of nuclear factor kappa B kinase regulatory subunit gamma)
- HLA-A (major histocompatibility complex, class I, A)
- PTDSS1 (phosphatidylserine synthase 1)
- ARF1 (ARF GTPase 1)
- HCA1 (Hypercalciuria, absorptive, 1)
- TNFRSF11A (TNF receptor superfamily member 11a)
- TRAF6 (TNF receptor associated factor 6)
- ARHGEF7 (Rho guanine nucleotide exchange factor 7)
- ADCY10 (adenylate cyclase 10)
- TNFSF11 (TNF superfamily member 11)
- CD40 (CD40 molecule)
- ARSA (arylsulfatase A)
- VEGFA (vascular endothelial growth factor A)
- BCL2 (BCL2 apoptosis regulator)
- BEST1 (bestrophin 1)
- HCAR2 (hydroxycarboxylic acid receptor 2)
- GTF2H4 (general transcription factor IIH subunit 4)
- FERMT3 (FERM domain containing kindlin 3)
- CSK (C-terminal Src kinase)
- CCDC154 (coiled-coil domain containing 154)
- TNF (tumor necrosis factor)
- FGFR4 (fibroblast growth factor receptor 4)
- CLC (Charcot-Leyden crystal galectin)
- CA2 (carbonic anhydrase 2)
- PLEKHM1 (pleckstrin homology and RUN domain containing M1)
- BGLAP (bone gamma-carboxyglutamate protein)
- NFKB2 (nuclear factor kappa B subunit 2)
- GHR (growth hormone receptor)
- ATP6V1B1 (ATPase H+ transporting V1 subunit B1)
- CTSK (cathepsin K)
- RBFOX2 (RNA binding fox-1 homolog 2)
- LRP5 (LDL receptor related protein 5)
- MYC (MYC proto-oncogene, bHLH transcription factor)
- ADO (2-aminoethanethiol dioxygenase)
